microRNA set: GO0032588 trans golgi network membrane
Species: Homo sapiens
Database: miEAA, miRWalk GO mature

microRNAs (44):
hsa-miR-320b, hsa-miR-7-5p, hsa-miR-106b-5p, hsa-let-7e-5p, hsa-miR-18a-3p, hsa-miR-186-5p, hsa-miR-145-5p, hsa-miR-744-5p, hsa-miR-769-3p, hsa-miR-375-3p, hsa-miR-222-3p, hsa-miR-93-5p, hsa-miR-615-3p, hsa-miR-215-5p, hsa-miR-155-5p, hsa-miR-331-3p, hsa-miR-4326, hsa-miR-1-3p, hsa-miR-652-3p, hsa-miR-92a-3p, hsa-miR-26b-5p, hsa-miR-92b-3p, hsa-miR-503-5p, hsa-miR-181a-5p, hsa-miR-16-5p,
hsa-miR-320a-3p, hsa-miR-17-5p, hsa-miR-99a-3p, hsa-miR-23b-3p, hsa-miR-877-3p, hsa-miR-204-5p, hsa-miR-148b-3p, hsa-miR-324-3p, hsa-miR-130b-3p, hsa-miR-335-5p, hsa-miR-1229-3p, hsa-miR-192-5p, hsa-let-7b-5p, hsa-miR-124-3p, hsa-miR-484, hsa-miR-101-3p, hsa-miR-455-3p, hsa-miR-122-5p, hsa-miR-23a-3p
